Disease: Wilson disease
Species: Mus musculus
Database: Rat Genome Database disease ontology annotations
Description: A metal metabolism disease that is characterized by excess copper stored in various body tissues, particularly the liver, brain, and corneas of the eyes.
Identifier: DOID:893
Synonyms: cerebral pseudoscleroses; cerebral pseudosclerosis; copper storage disease; hepatic form of Wilson disease; Hepatocerebral Degeneration; hepatocerebral degenerations
Parent terms: is a liver disease; is a movement disease; is a basal ganglia disease; is a metal metabolism disorder; is a Nervous System Heredodegenerative Disorders; is a Metabolic Brain Diseases, Inborn
Child terms with annotated genes: Copper-Overload Cirrhosis (11)
Evidence codes: IAGP association of genotype and phenotype; ISO sequence orthology

Genes annotated directly (35):
- Anxa5 (annexin A5): ISO from CTD PMID:21751376; ISO PMID:21751376
- Lox (lysyl oxidase): ISO from CTD PMID:16023247
- Il10 (interleukin 10): ISO from CTD PMID:25002079
- Loxl2 (lysyl oxidase-like 2): ISO from CTD PMID:16023247
- Tnf (tumor necrosis factor): ISO from CTD PMID:25002079
- Cyp11a1 (cytochrome P450, family 11, subfamily a, polypeptide 1): ISO from ClinVar PMID:25741868
- Snca (synuclein, alpha): ISO from CTD PMID:23519153
- Cxcl15 (C-X-C motif chemokine ligand 15): ISO from CTD PMID:25002079
- Atp7a (ATPase, copper transporting, alpha polypeptide): ISO PMID:27331785
- Ppp3ca (protein phosphatase 3, catalytic subunit, alpha isoform): ISO from CTD PMID:23519153
- Hmgcr (3-hydroxy-3-methylglutaryl-Coenzyme A reductase): ISO PMID:17303181
- Timp1 (tissue inhibitor of metalloproteinase 1): ISO from CTD PMID:26241054
- Camk2a (calcium/calmodulin-dependent protein kinase II alpha): ISO from CTD PMID:23519153
- Sash1 (SAM and SH3 domain containing 1): ISO from ClinVar PMID:25741868
- Ubtf (upstream binding transcription factor, RNA polymerase I): ISO from ClinVar PMID:24033266
- Anks1b (ankyrin repeat and sterile alpha motif domain containing 1B): ISO from CTD PMID:23519153
- Atp7b (ATPase, copper transporting, beta polypeptide): IAGP from MouseDO; ISO from OMIM; ISO from ClinVar PMID:10006441; 7 more | treatment, ISO PMID:15511628; ISO PMID:16803697
- Cp (ceruloplasmin): ISO PMID:18556333; ISO from CTD PMID:22243965 | treatment, ISO PMID:15511628
- Commd1 (COMM domain containing 1): ISO from OMIA PMID:10384054
- Ndufb7 (NADH:ubiquinone oxidoreductase subunit B7): ISO from CTD PMID:23519153
- A2m (alpha-2-macroglobulin): ISO from CTD PMID:23519153
- Cyp27b1 (cytochrome P450, family 27, subfamily b, polypeptide 1): ISO PMID:3348368
- Sdhaf2 (succinate dehydrogenase complex assembly factor 2): ISO from CTD PMID:23519153
- Il6 (interleukin 6): ISO from CTD PMID:25002079
- Asmt (acetylserotonin O-methyltransferase): ISO from CTD PMID:23519153
- Abcc6 (ATP-binding cassette, sub-family C member 6): ISO from ClinVar PMID:12673275
- Smpd1 (sphingomyelin phosphodiesterase 1, acid lysosomal): severity, ISO PMID:17259995
- Pkhd1 (polycystic kidney and hepatic disease 1): ISO from ClinVar PMID:12846734
- Ahcy (S-adenosylhomocysteine hydrolase): ISO from CTD PMID:23519153
- Hamp (hepcidin antimicrobial peptide): ISO from CTD PMID:23519153
- Apoe (apolipoprotein E): ISO from CTD PMID:10686180
- Bhmt (betaine-homocysteine methyltransferase): ISO from CTD PMID:23519153
- Ppp3cb (protein phosphatase 3, catalytic subunit, beta isoform): ISO from CTD PMID:23519153
- Prnp (prion protein): ISO from CTD PMID:16831968
- Actn2 (actinin alpha 2): ISO from ClinVar PMID:24082139

Further genes annotated to more specific terms (10):
Met, Tgfb1, Smad2, Hgf, Acta2, Stat3, Casp3, Krt19, Mki67, Krt7
